Organism: Homo sapiens
Source: DSigDB
Evidence: approved drug, ChEMBL activity

Targets (1):
- AQP4 (aquaporin 4)

Compound: sumatriptan
